Organism: Drosophila melanogaster
Source: FlyBase gene groups

Chondroitin synthases (CS) (3):
Chpf, Chsy, Csgalnact

Alpha-1,4-n-acetylgalactosaminyltransferases (A4GALNACT) (2):
alpha4GT2, alpha4GT1

Polypeptide n-acetylgalactosaminyltransferases (PGANT) (12):
- CG10000 (uncharacterized protein)
- CG31776 (uncharacterized protein)
- Pgant1 (Polypeptide N-Acetylgalactosaminyltransferase 1)
- Pgant2 (Polypeptide N-Acetylgalactosaminyltransferase 2)
- Pgant3 (Polypeptide N-Acetylgalactosaminyltransferase 3)
- Pgant35A (Polypeptide N-acetylgalactosaminyltransferase 35A)
- Pgant4 (Polypeptide N-Acetylgalactosaminyltransferase 4)
- Pgant5 (Polypeptide N-Acetylgalactosaminyltransferase 5)
- Pgant6 (Polypeptide N-Acetylgalactosaminyltransferase 6)
- Pgant7 (Polypeptide N-Acetylgalactosaminyltransferase 7)
- Pgant8 (Polypeptide N-Acetylgalactosaminyltransferase 8)
- Pgant9 (Polypeptide N-Acetylgalactosaminyltransferase 9)

Beta-1,4-n-acetylgalactosaminyltransferases (B4GALNACT) (2):
- beta4GalNAcTA (beta1,4-N-acetylgalactosaminyltransferase A)
- beta4GalNAcTB (beta1,4-N-acetylgalactosaminyltransferase B)

Gene group: N-acetylgalactosaminyltransferases (GALNACT)
Identifier: FBgg0001291
Parent terms: subgroup of Hexosyltransferases (HEXT)
Child terms with annotated genes: Chondroitin synthases (CS) (3); Alpha-1,4-n-acetylgalactosaminyltransferases (A4GALNACT) (2); Polypeptide n-acetylgalactosaminyltransferases (PGANT) (12); Beta-1,4-n-acetylgalactosaminyltransferases (B4GALNACT) (2)
